microRNA set: MPPE1
Species: Homo sapiens
Database: miEAA, miRTarBase mature

microRNAs (79):
hsa-miR-101-3p, hsa-miR-106a-5p, hsa-miR-106b-5p, hsa-miR-1207-3p, hsa-miR-1245a, hsa-miR-1290, hsa-miR-133a-5p, hsa-miR-150-5p, hsa-miR-17-5p, hsa-miR-1827, hsa-miR-186-3p, hsa-miR-1976, hsa-miR-203b-3p, hsa-miR-20a-5p, hsa-miR-20b-5p, hsa-miR-216b-5p, hsa-miR-302a-3p, hsa-miR-302b-3p, hsa-miR-302c-3p, hsa-miR-302d-3p, hsa-miR-302e, hsa-miR-3658, hsa-miR-372-3p, hsa-miR-373-3p, hsa-miR-3929,
hsa-miR-3934-5p, hsa-miR-4279, hsa-miR-4320, hsa-miR-4478, hsa-miR-4494, hsa-miR-4635, hsa-miR-4649-3p, hsa-miR-4722-3p, hsa-miR-4722-5p, hsa-miR-4731-5p, hsa-miR-4768-3p, hsa-miR-4768-5p, hsa-miR-4774-5p, hsa-miR-485-5p, hsa-miR-5089-5p, hsa-miR-512-3p, hsa-miR-519d-3p, hsa-miR-520a-3p, hsa-miR-520b-3p, hsa-miR-520c-3p, hsa-miR-520d-3p, hsa-miR-520e-3p, hsa-miR-520g-3p, hsa-miR-520h, hsa-miR-526b-3p,
hsa-miR-552-3p, hsa-miR-5589-5p, hsa-miR-5681b, hsa-miR-619-5p, hsa-miR-640, hsa-miR-6504-3p, hsa-miR-6506-5p, hsa-miR-6727-3p, hsa-miR-6747-3p, hsa-miR-6750-5p, hsa-miR-6753-5p, hsa-miR-6778-3p, hsa-miR-6787-3p, hsa-miR-6807-5p, hsa-miR-6808-5p, hsa-miR-6809-3p, hsa-miR-6817-3p, hsa-miR-6822-5p, hsa-miR-6833-3p, hsa-miR-6873-3p, hsa-miR-6884-5p, hsa-miR-6893-5p, hsa-miR-7110-3p, hsa-miR-7113-5p, hsa-miR-7151-3p,
hsa-miR-7160-5p, hsa-miR-8079, hsa-miR-93-5p, hsa-miR-940
